Phenotype: resistance to chemicals: increased (pyraclostrobin)
Species: Saccharomyces cerevisiae S288C
Database: Saccharomyces Genome Database phenotype annotations
Parent terms: is a resistance to chemicals: increased

Genes whose perturbation gives this phenotype (1):
- COB (cytochrome b): reduction of function, classical genetics PMID:15153117
